Gene list: MP_LETHALITY_THROUGHOUT_FETAL_GROWTH_AND_DEVELOPMENT_COMPLETE_PENETRANCE
Species: Mus musculus
Database: MSigDB 2026.2.Mm, Mammalian Phenotype Ontology
Description: death of all organisms of a given genotype in a population between the completion of organogenesis and birth (Mus: E14 to approximately E18.5)
Exact source: MP:0011099

Members (263):
Rab21, Hgf, Blm, Dennd4c, Piezo1, Arih2, Pkd1l1, Sox4, Foxf1, Vegfa, Mecom, Shox2, Pole3, Atg101, Tbk1, Stag1, Mthfd2, Tie1, Raf1, Otub1, Dicer1, Brd7, Pkd2, Cep57, Ambra1,
Bmpr2, Ubc, Thoc1, Pros1, Tlk2, Epo, Casz1, Lztr1, Spen, Klf1, Atmin, Hs6st1, Grk2, Fgfr1, Dnajc8, Txndc15, Mapk14, Ryr1, Tgfbr3, Pitx2, Flvcr1, Sbds, Jak2, Stk11, Mcm4,
Pigf, Ntn1, Tsc2, Adgra2, Gab1, Calcrl, Fuz, Vps25, Slc20a1, Pcbp2, Dnmt3b, Mfn2, Smg1, Fhip1a, Grhl2, Mmachc, Commd10, Bicra, Pak1ip1, Xrcc4, C1galt1, Timmdc1, Ncor2, Zbtb7a, Map3k4,
Jup, Actn2, Cluap1, Setd5, Lhx2, Cnot4, Zfpm2, Col4a1, Itgb1, Rela, Mideas, Cr1l, Cdh5, Rb1cc1, Mks1, Kmt2a, Pbx1, Smarcd3, Mosmo, Senp1, Nprl3, Pcnt, Pax3, Nadk2, Trim71,
Katnb1, Ube4b, Prox1, Ctbp2, Npm1, Slc39a8, Gata4, Palld, Wt1, Plvap, Ncoa6, Eif4b, Elavl1, Tacc3, Ly6e, Bap1, Nfat5, Calr, Fes, Ezh2, Tmem231, Adm, Gata1, Sox18, Met,
Dhx35, Sec24b, Shmt2, Gpatch1, Asxl1, Runx2, Med31, Ggnbp2, Epas1, Sptan1, Crkl, Cul7, Osr1, Hoxa13, Glrx3, Pam, Smn1, Ate1, Kidins220, Insm1, S1pr1, Foxm1, Adamts3, Ift140, Rnf4,
Mtf1, Megf8, Kat6a, Runx1, Dync2i2, Sel1l, Rb1, Pou2f1, Lama5, Hhex, Gjb2, Tbx2, Coq4, Syna, Flna, Foxp1, Ramp2, Elp2, Brd1, Il6st, Myl2, Tnf, Gsn, Cbfb, Gsk3b,
Sting1, Stim1, Picalm, Serpinc1, Nek9, Kit, B9d1, Cilk1, Phox2b, Psen1, Jun, Tbx3, Cdk13, Tulp3, Fras1, Ybx1, Nrbp1, Col4a2, Nog, Lsr, Myh10, Apaf1, Gabpa, Eif3h, Meis1,
Gfi1b, Nfatc1, Lig1, Rictor, Arhgef7, Klf3, Bmp10, Morf4l1, Styxl2, Mab21l2, Med23, Supt3, Ikbkb, Rxra, Vezf1, Epor, Sufu, Sptbn1, Vegfc, Thap1, Cul3, Parva, L3mbtl2, Sar1b, Intu,
Lig4, Kitl, Nedd4, Cnnm2, Meis2, Rasa3, Tctn1, Cited2, Tab1, Tcea1, Gbe1, Mrtfb, Crls1, Spi1, Gm45837, Slc2a1, E2f3, Atg13, Pbrm1, Cacna1c, Klf2, Traf2, Dnttip1, Washc2, Nf1,
Pknox1, Ncor1, Virma, Jarid2, Slc13a4, Wdr19, Ikzf1, Myb, Tmod3, Pkd1, Adgrl2, Slk, Men1
